extracellular region part (part 2 of 2)
Homo sapiens, Harmonizome dataset GO Cellular Component Annotations 2015

Any constituent part of the extracellular region, the space external to the outermost structure of a cell. For cells without external protective or external encapsulating structures this refers to space outside of the plasma membrane. This term covers constituent parts of the host cell environment outside an intracellular parasite. (Gene Ontology, GO_0044421)

Link: http://amigo.geneontology.org/amigo/term/GO:0044421
Set type: cellular component

Genes, continued:
XCL2, COXFA4, CLDN2, INHBC, DUSP23, SNCA, RAB11FIP3, CTSZ, BTC, GUCA2B, TNFRSF8, CRISPLD2, IL21, VASH1, GHRL, HAPLN1, CDH11, PHPT1, FMNL1, A4GALT, NODAL, ADAMTS6, BID, CHMP2B, TMEM59,
RAN, NRP1, RARRES2, FBN1, S100A7, QDPR, ACOT13, MMEL1, CPNE5, EGF, CD36, STXBP2, PCDHGB5, KRT28, KDM4D, COLEC12, QPRT, ACYP1, RBP3, SNRPD2, SLC9A3, ASPA, SLC2A5, PYGB, IL9,
C6, CA2, UBE2D3, LEFTY2, MOB1A, SUCNR1, AKR1D1, PPFIBP2, PSMD14, CD14, TOLLIP, RFC1, GAMT, WASL, NLGN4Y, NID2, CBLN3, TXNDC16, RTN4RL2, DCN, LY96, ADGRG1, PFDN2, ACADSB, GPD1L,
COMP, ST14, CRP, SH3BGRL, WNT1, IL17D, PKHD1, NAPA, TRABD2B, F12, IAH1, GAL, PATE4, SPOCK3, RUNX1, PLOD1, SLC22A8, ALDH1A1, ERBIN, ZNF445, SCRIB, NLRP4, PDCD2, ATP5F1C, BMP4,
PGK1, VPS13D, APLN, RHCG, PRDX1, GNAL, RPL7A, CTNS, PPT1, RELT, TGFA, MISO1, ARMC9, STK11, PRSS1, ISOC1, MME, CCL23, ADAMTS1, IFNL2, ENOPH1, SPTBN2, PDGFC, MMP9, COL4A2,
LAMA5, CBLIF, SLC35F6, ARHGDIA, EMID1, LANCL1, TAB3, CES2, CAPS, GCA, EGFL6, ASS1, HPSE2, CA4, CISD1, NAA16, IL6ST, C2, MMP24, PTPRG, ACE, PUDP, MYO1B, RUVBL2, TDP2,
SMPDL3B, LYRM1, CTSA, HIRA, CHL1, CPQ, ANGPTL4, UPK2, WNT11, DLK1, GPIHBP1, NUCB1, TOM1, TUT1, PMVK, HINT3, KRT75, XPNPEP1, INHA, PSMD12, PM20D1, SMOC1, PLVAP, PFN2, DNASE1,
RAB23, RPS13, CLEC14A, MTHFD1, PSMA4, KLK3, SUCLA2, ALPL, CHMP1B, CSPG4, ICAM3, ITGB1, TSPAN6, RPL26L1, CBR3, DES, PRDX2, SCARB1, IL18, NPHS1, OTOG, LTBP2, SERPINB9, EPHB4, C1QTNF9B,
SPG11, COL4A5, UBA52, ITIH2, SEMA4C, IL34, UFC1, HAPLN2, TALDO1, MRPL18, PRNP, CTH, ABHD8, PTGIS, RRM1, SULF2, RPS7, AGAP2, ADAMTSL2, SFRP5, ANXA13, C1QB, NTPCR, ADCY1, ZMPSTE24,
ABI3BP, STC2, MMP10, UBE2M, CTDSP1, CCT8, NAPG, BMP7, SLC6A14, ARRDC1, ADAMTS13, PLAA, LGALS9, SPP1, TGM2, RIPOR1, TM9SF2, OAF, BPGM, MDH2, CTNNB1, HGD, EXT2, EPDR1, EFNA1,
SFT2D2, IFNE, MAPK14, OCRL, APOE, LAMP2, SIAE, TMPRSS2, HOGA1, HDGF, NUDT3, AMTN, APRT, KRT9, SLC12A3, COL6A1, GNAQ, HS6ST2, LRG1, PSMB9, PLXNB2, KRT26, NCOA3, CCBE1, EPB41L2,
GALE, PLEC, ATP6V1E1, ITGB1BP1, GSTA1, MTMR2, IFNA8, APOF, PPP1R1A, PRKAG1, COL12A1, RPS15A, GP1BA, FLNA, STC1, FOLH1, EIF4E, COL28A1, CHI3L1, F11R, SEC14L3, ACOT2, FASN, RAB10, VLDLR,
HLA-E, CEP131, HAO2, SLC25A3, GSTO2, JUP, C9orf72, FRAS1, CD27, PDE4C, CCDC30, PFKP, ALDH3A1, SFTPA2, RTN4R, STX12, PLAU, ANGPT2, SFRP1, RAB22A, BLVRB, FUCA2, CYB5R1, LPO, RPS3,
MYLK4, TMC8, GC, CPNE8, MYO1E, PPFIA2, CAP1, VWA1, ZDHHC1, MAPKAPK2, SLC5A9, CXCR4, KNL1, FGF12, ELAPOR1, WNT3A, SYTL1, KRT74, RDX, MTUS1, RGMA, CILP, IGFALS, IRF2BPL, FABP4,
TUBB4B, RHOB, MTHFD2, DPP6, AKR1C4, SERPINA4, TXNL1, ENPP2, CUL3, CTSF, CDC42BPB, PAPLN, POTEJ, SERPINE1, RAC3, ACACA, PRXL2A, BMP1, DNAJC5, AMELX, MMP19, ZBTB38, INHBB, CAPG, GSR,
SAFB2, PKD1, ANTXR1, KIF3B, ELOA, HBB, CRB3, MDP1, MYOF, PLPP3, GALNT16, MYL6, UBE2K, CXCL11, GFUS, PPP1CB, GJA1, TTN, IFITM3, GNAI3, A1BG, CREG1, BCHE, HSP90B1, ATP6V1A,
CTHRC1, PRKAR2B, PI16, LAMA3, PNPO, HPCAL1, LYN, PON3, DUSP3, FKBP4, GYPA, WNT8A, CBLN4, FCN3, KRT73, KLK14, DARS1, TP53I3, RPE, B3GAT3, MYO1C, NPPA, NAAA, APLP2, EEF1AKMT1,
ADAMTS3, KRT6C, RILPL2, ADAMTS8, APOL1, ALDH3B1, CLEC3B, TBC1D10A, CCL18, DEFA3, GNB4, IDUA, SERPINE3, PLA2G15, MAN2B2, CCL26, ARHGAP23, TNFAIP6, PTPN6, DKKL1, LILRB4, IFNA6, AK1, GBA1, METRN,
NUMA1, IFNW1, PCSK1N, H2AC7, ACTR2, FLOT2, SFTPD, REN, NQO1, ST3GAL4, ITIH3, PATE2, BPTF, PHGDH, MMP2, NTN4, KICS2, PIK3C2A, LXN, VPS26A, LCN2, NCKAP1, GMPPB, PRPS2, KCNG2,
CFAP58, CPE, FTL, GGTLC2, ARHGAP1, IFNK, C5, KRT24, C1QA, GPC5, WNT16, CD58, CD177, IL13RA2, ANXA2, CNP, CKLF, KRT19, OLR1, CMTM8, COL1A1, FZD4, ZNF711, PTPRA, AQP5,
ANGPTL1, NFASC, SEC13, PRSS2, COL9A2, CD209, PSME1, GSTM2, MAOB, CRIPTO, BLVRA, KRT79, SERPINB3, SDCBP2, SOD2, FAM209A, VWC2, SERPINB4, MASP1, ANXA9, STK25, HADHB, C8B, SMO, MMRN2,
CCT2, CYB5A, TNFRSF11B, ASIP, DNAJB9, PRG2, WFDC2, ADAMTS18, SRPRA, ECM1, SSR4, RAB11B, CDC37, SERPINF2, MMP17, PTH1R, TNF, PSG4, SH3BGRL3, LIN7C, ARPC3, BIVM, ARTN, INSL4, ITCH,
FREM1, PTPRO, PON1, MYO1G, ADAMTS4, TSLIG1, RPL26, PARP4, ABCB6, MTMR4, SLC1A4, DDT, GCNT1, CNN2, CARTPT, PAICS, GALC, CRKL, TNIK, KLK6, AASDHPPT, LDHAL6A, CAB39L, CD101, UCHL3,
TMPRSS11B, RACK1, PLSCR1, RAP2C, EPHX2, HPN, KIF27, TMC5, GSTP1, CCT5, CDH13, ICAM1, GSTA2, PIP, SLAMF6, UCN3, AKR1E2, DEFA6, CHEK1, APOC3, CEACAM8, IMPDH2, ANO6, GK2, SUMO3,
UEVLD, IGF2R, IFNA7, ALDH8A1, SEC11A, DDR2, ARSG, TIMP1, DDX5, IL1A, NPNT, KRT76, COMMD7, SEMA3C, IAPP, BCAM, HNRNPDL, RAB3GAP1, SEMA4D, CD48, EMILIN3, LASP1, HDHD2, COMMD1, GPC6,
SNX12, DST, COTL1, TUBB, ADAMTSL3, CD38, TACSTD2, CLIC3, KRT16, SRA1, MMP23B, CRLF1, ARPC1A, RBL2, CRELD2, TOMM40, C9, CUX2, PLCG2, AKR1C3, ENPP3, ABCA1, IFNA21, ACLY, GPM6A,
SLC39A4, PDCD5, LPL, RPS2, GDF2, NLGN1, CDK1, PRRC2A, EML5, ADA, SLC5A2, NXPE4, HDDC2, FBLN2, SDK1, FGR, TRIM23, NPHS2, LAMB3, MDH1, LGMN, CTF1, EREG, PABPC1L, BPIFA1,
EIF5A, TXN, CMTM2, SEPTIN7, CCL27, SCGB2A1, MSTN, PAFAH1B3, CCT3, F13A1, ADAMTS14, KAZALD1, IL36B, CDH16, GMPPA, PTGR2, ITM2C, DEFB1, KRT18, WASF2, SSH2, CR2, AK2, S100A14, FBLN7,
IL1RN, TAF6L, RPS17, LAD1, ADSS2, DPYSL2, RAP2B, PCK1, CXCL16, UQCR10, MARK3, PRDX4, SNCG, CTRB2, SLC26A9, DDAH2, PPT2, A2M, BMP8B, SAA4, RHOBTB3, RAB11FIP4, APLP1, H2AC14, EDDM3A,
CTRL, AEBP1, COCH, SEMA3G, OSCAR, ITGAL, PCDH12, SRSF1, FGFBP2, GYG1, TMC4, KRT14, MAN1A1, PSMD13, NUDT9, HEXA, PDLIM2, ALAD, SMPDL3A, CDH15, CA1, KRT2, KHK, GIPC2, SLC6A13,
TMEM256, PRKACB, SPPL2A, PALS1, RPL10A, SHMT2, PTPN13, GREM2, RPS27A, COL8A2, SST, MS4A1, IL16, FGF22, CES1, PFKL, SPX, SRC, CHIT1, PSPN, RPL12, ACTN1, H2AZ1, BMPER, OLFM4,
MUC5B, RPL14, EMILIN1, RPL24, MSMP, CFB, PMM2, OTOA, PLXNA1, PYGM, FKTN, GGACT, ACTBL2, CRTC2, NUCB2, CXCL3, NAGK, PLAUR, SPARC, GART, SRPX2, ST3GAL1, APOO, SLC36A2, SFN,
GLYAT, SBSPON, CEACAM5, AMN, PPIC, TCN1, CCT4, MYDGF, MOV10, COX5B, SCPEP1, GAL3ST4, GK, CHMP2A, PTH, CHMP1A, TPT1, PNLIPRP2, HMOX1, PEX1, SYNGR2, ALDH1A3, CTSB, S100B, FLG2,
USPL1, KPNB1, TEKTL1, ITGA1, WNT4, ENOX2, TLN1, GDF10, KLHL17, SCNN1A, CCL2, HBE1, NOX3, ACSL4, EPX, SLC2A4, PTTG1IP, IL25, PPP2R1A, SMIM24, MACROH2A2, CAMP, COL15A1, ELFN2, SPEN,
FNDC11, MTCL1, CFHR1, AFP, IGLL1, UPK1A, LBP, SERPINA10, ABHD6, MRAS, FBL, ATIC, TNN, OSTN, RPS29, CDK5RAP2, APP, HEBP1, SHH, GLRX, SCAMP2, UPK3B, CHIA, SMURF1, ACSM1,
HBM, PPM1L, PGLYRP2, LIPC, SPRR1B, UBE2NL, C1QTNF2, IL23A, ALDH16A1, GDF15, TIAM2, COBLL1, GPC2, NDRG2, NAPSA, MYH13, ACMSD, CCL22, AGRP, IMPG1, C1S, KRT31, DNAJA1, SAA1, NCOA5,
PLCD1, CDH2, FLT3LG, GOLGA4, PSMC6, AMY2B, HID1, ANKFY1, GLB1, PROM2, IL4R, RSPO4, CLCA4, TTC38, PTPA, GNG7, CRTAP, TAC3, CD47, IFNAR2, SNX3, OTUB1, COX7A2, ANXA8L1, NRG3,
FCGR2A, SUB1, EXOSC9, RPSA, DLG1, PCLO, ATP6V1B2, CNTFR, PLD3, ARSL, ITGB7, SRI, COL6A6, PHB2, TNFSF18, IL10RB, FXR2, ITGB5, FN1, LEP, NARS1, GDF7, RPL23, ADH5, SERPINB12,
CAT, TPM4, RPS8, RALA, SERPINB10, IMPG2, KLK13, HEBP2, CALHM5, PRDX3, TCTN3, TPO, LAMA4, DNAJC7, COL27A1, ARL6, SECTM1, NUTF2, STK26, POTEI, F5, CXCL9, SOSTDC1, APOA1, TXNDC8,
FABP5, IL1B, PKHD1L1, LRP2, NCS1, ELANE, GLRX3, LUZP1, SCGB1A1, QSOX1, PADI2, CYBRD1, MPST, CASP14, KNG1, NAPEPLD, RAB25, C1QL4, METRNL, CRH, TGM4, KRT17, FTCD, ENG, PAFAH1B2,
ZP4, DHRS4, PROM1, S100A8, EDF1, GEMIN4, LIPA, GFOD2, PRKCH, GNL1, CHMP5, PPA2, TSPAN15, ADAMTS7, CD81, ALDH3A2, PLEKHH3, SOD3, KRT27, TARS1, AKR1B1, PEX11B, CES4A, NAV2, GBE1,
CD44, CFH, EDIL3, SRSF7, FGF16, GEN1, ANP32B, FLRT2, COL4A3, ZNF649, RPL31, SLC22A5, NT5E, BANF1, ATP5PB, NID1, AMH, GNG4, SERPINA7, SLC22A2, CCL20, LACRT, GPRC5B, ADGRG2, ADAMTSL1,
DYNC1H1, IGFBP2, PEBP4, GPT, ELFN1, GALNT7, ITLN1, FGL2, SLK, SELENOF, DSP, CAND1, CD79B, ACTC1, HGF, SPP2, H2BC5, BTN2A1, IFNL3, INSR, IL4, HNRNPK, CD40, CCN5, CZIB,
NEBL, SPINK1, GMDS, ICAM4, RAB11A, MTARC2, CMTM4, PLEKHA1, AGT, COL5A1, PBLD, NDRG3, CD86, HNRNPA1, GALNT2, SYT7, TTBK2, PSMD8, RPLP2, HMGB1, DDR1, KALRN, AZGP1, PSMB3, ALDH9A1,
LOC81691, RAB9A, SNRNP25, MSN, YKT6, SLC12A2, SSC5D, GDF6, OPCML, PCSK1, ITGA4, GPRC5A, ANPEP, NME3, PTPRJ, PKD2, GNA14, ALDOC, GDA, ZG16B, SNRPB, LGALS3BP, CRB2, ANXA1, KRT38,
COL18A1, SDSL, VSTM1, IRAK4, KRT86, RIDA, SERINC5, INPP5A, PMPCA, S100A4, TNFSF8, DIP2B, ECE1, BLMH, UMOD, DERA, IL37, PDIA3, CLCF1, ATP1B3, CARMIL1, KRT84, H2BC14, SLC27A2, CCL15,
GSTM3, CPA6, PGD, CPN1, JADE2, IL11, NUDT14, FAH, TCTN1, CHMP4A, MVK, IFNA4, TMEM106B, YES1, EDN3, PSMA6, RAB1B, C1QTNF6, IL2, KRT10, EPS8L1, TNFRSF9, SEMG2, ACTA1, PPL,
TEX14, HSP90AB1, IL3, PEF1, LECT2, LGALS1, SLC4A1, EFEMP2, CD274, ADM, CRISP1, PIGR, SFTPC, BPIFA2, RBM44, GNG12, PTMA, CCT7, ANXA3, IL36G, RREB1, RAB19, LAIR1, H2AC12, EXTL2,
ATP5MF, KLK1, SDCBP, ENDOD1, POP1, THSD4, LAMTOR1, PABPC1, MSR1, CDK13, PSMD7, LDHA, LYPLA1, PCYOX1, RPTN, OSTF1, AGA, GDF5, SIRPB1, FUT8, VAMP7, RNLS, PCSK9, HINT1, PKD1L3,
RAB5B, CPZ, LTF, RARS1, CRYM, SLC1A1, DECR1, HSPA12A, ACP5, H2AZ2, POMC, CES5A, LAMC1, TOR3A, RPS16, TSPAN8, XPNPEP3, IL24, CX3CL1, SLC30A7, FGB, TSPO, AIF1L, NUDT1, RBBP8NL,
CRABP2, PKP1, FKBP2, CNDP2, LAMA1, PLTP, PIP4K2C, ABCC1, IGFBP1, NUCLEOLIN, SNRPE, CHID1, UPK1B, IL15, PADI1, STOM, TMEM38A, ITSN2, DDX19B, GRN, IGFBP6, PRDX6, RPL11, KIF12, MECP2,
KRT72, CFL2, ATP5F1B, EHD1, CARD11, PPP3CC, TRMT112, IL33, ENTPD6, TMEM52B, SRSF2, CD55, S100A9, TRMT10A, CASK, FAM151A, RAB4A, BCL2L2, MMP12, PI4K2A, CPNE4, ROBO2, GP6, UFSP1, ARHGEF18,
FREM3, FERMT3, PGAM4, HSPA9, ACTR3B, ARF3, SCARB2, EPN3, EIF2S1, MINK1, PPP2CB, SPON2, ALDOB, HIKESHI, ZBTB18, MARS1, CPXM1, KRT1, RUVBL1, MYH10, GNB2, BICD1, MAN1A2, GDF3, LSP1,
C6orf15, PGM2, NAA50, ITGAV, COL19A1, KRT37, ARSF, NAGA, SERBP1, PRKAR2A, VIT, FGFBP1, DMKN, MMP20, SLC5A10, ART3, KPRP, ARL1, OLFM1, GATD1, MGAT4A, TMPRSS13, TBC1D4, EPHA10, IDH2,
GM2A, PSAT1, NGF, ALDOA, KRT13, PRKCA, RENBP, MEP1A, CAD, KIFC3, BRK1, PRPH, PGF, RTN4RL1, HAS3, C11orf52, STAMBP, CEP164, OSBPL1A, IL38, ZP1, CFTR, MFAP5, CES3, IGFBP7,
WNT9A, KLK11, SERINC2, RNH1, ATRN, GPC3, ADIPOQ, SUSD2, TMEM63A, TPPP3, TFIP11, NEGR1, LOC102724334, LY86, SLC2A1, MAPK3, KRT5, PODXL, NRAS, APOD, LRRC17, TBC1D15, GSTT1, SLC13A2, PDGFD,
PARK7, NYX, STXBP4, PM20D2, VDAC2, HSPA8, HDAC11, HLA-DRA, BMP8A, BDH2, DYNLL1, SAR1A, BGLAP, THBS2, DOCK10, SYAP1, PLXDC2, VPS37D, HSPA5, RELN, MANF, CBR1, MEGF8, ATP6V0D1, ALDH7A1,
TMED10, COLQ, SLC26A4, CREB5, REG3A, UGGT1, RPL35A, GH1, HSPA6, ITIH1, RYR1, ISLR, GREB1, CLDN11, RPLP1, POLG2, CCDC80, SERPINB7, ZNF420, H2BC9, AUP1, NPC1, MATN1, VASN, REEP5,
ANXA4, MYO5A, MCF2L, PRSS33, ACTN3, VDAC1, PI15, CD84, LCK, C1QTNF3, DCXR, NAPRT, HPRT1, TUT4, RAB14, LYPD2, ECH1, UPB1, KCTD12, BAX, MMP3, IQGAP1, CST6, ATAD2, GBP6,
YWHAE, STX7, CYSRT1, NPAP1, PRELP, PLOD3, SCGB3A1, PXDN, CCL13, ADGRE5, CD109, SCUBE1, IL5, DDC, TXNDC17, N4BP2L2, SNX18, ARSB, BMP10, SAA2, PDCD1LG2, VPS4A, ATP6AP1, RNASE6, NSF,
AKR1B10, RHOA, RAB3D, NLGN3, APOL4, PLA2R1, PPP1R7, XDH, RAB35, CSE1L, CD53, GOT1, MARCKS, CD9, ADNP, SPOCK1, PI4KA, MAP4, SELENBP1, FURIN, SLPI, FLOT1, ESF1, SERINC1, PXDNL,
SH3GL3, SERPINA12, F3, CCL24, OGFOD3, AOC1, CST2, EMILIN2, SCAMP3, FIGNL1, SPOCK2, BEND7, H3-4, B4GALT1, SNED1, ARL15, SLC44A1, CAPN7, DEFA5, LMCD1, TGM1, SHISA5, CIB1, EYS, JCHAIN,
CLTC, RARRES1, TRIM36, PCNA, SPR, ANG, SIL1, BAIAP2L1, HJV, CRISPLD1, IGFBP5, TINAG, SLCO4C1, APPL2, ENOX1, RFXANK, CLSTN3, SNRPD3, RPL39, WNT7A, DNAJA2, CCL14, PDE8A, NDUFB9, SPTBN5,
ST6GAL1, TGFBR3, MMP1, COL1A2, EIF3H, IFNA17, JMJD8, CD5L, HPR, WNT5A, TMT1A, PLS1, ANGPTL3, ERLIN2, SLC7A8, CD7, CSTB, PFAS, CROCC, SEC14L2, CKAP4, HSPA4, CCL5, ARF1, LRIG3,
ARF4, MEP1B, MYO5B, CRNN, GPRASP3, ST13, RPS3A, GATM, ATP6V1G1, COL11A1, SULT2B1, RP2, CER1, SLIT2, IL12A, RPL4, LAMC3, H1-8, CP, ERP29, VEGFD, PPP2CA, COL11A2, ANGPT4, LCAT,
HSPH1, CHD2, SERPINE2, CD22, MUC21, SPTBN1, NRG2, PTPRS, NDUFB10, TWSG1, NTN3, LTBP4, MAPK1, RHOQ, NPR3, KRT71, XPA, CEP250, TMEM132A, PLA1A, REG1B, CCN4, SLC4A4, SDF4, AP2M1,
ABI1, RAB5A, PFKM, TMED4, NDUFAF7, CANX, PCMT1, ABHD14B, MTM1, COMT, TAGLN2, VMO1, CFI, MTMR11, FAT2, ATP1B1, PSMD1, PLA2G7, VPS36, CHAD, C8G, LRRC57, DDTL, GINM1, MMP26,
CCL25, HNRNPM, RHOT2, MROH7, RND3, TREH, SLC44A2, HAPLN3, NEDD4, CUBN, RAB27B, B4GALT3, SMARCA4, APOC4, OTOP1, SNAP23, CAPZA1, PDXK, WWP2, FSHB, FGF18, C1QC, IFNL4, VWC2L, UGDH,
LIN7A, ZNF763, DAD1, NDUFB3, CD34, CYFIP2, SH3GL2, CTSE, HEXB, CPD, PATJ, TUBB3, SLC5A12, TFG, GCG, UBE2D2, COL20A1, RBP4, RPL30, FCER2, HILPDA, COL22A1, CPNE2, PTN, ATXN10,
MDGA1, BHMT, DSG1, CXCL13, PROS1, FAM184A, INS, IGSF8, ENTPD2, NUDT5, CANT1, LSR, AMY2A, CXCL6, KMO, CCL21, IGF2, SHROOM2, DLK2, CPNE1, UBN2, BAIAP2, SLC39A5, RAMP1, ATP6V1C2,
ITGA6, GGT6, FLT1, IL32, CMA1, RRAS2
